# MP_DECREASED_GERM_CELL_NUMBER

Organism: Mus musculus
Source: MSigDB 2026.2.Mm, Mammalian Phenotype Ontology

reduced numbers of any of the reproductive (generative) cells of a multicellular organism, whether they are undifferentiated or fully differentiated

Members (684):
Csnk2a2 Cst8 Rad21l Pms2 Fsip1 Rnf8 Usp26 Pafah1b1 Lrrc46 Prdm14 Tex15 Dazl Fshb Mast4 Ago4 P2rx1 Spem2 Terc Pot1b Syce3 1700102P08Rik Tafazzin Ehd1 Dmrt1 Slc4a2
Dhh Cirbp 4930590J08Rik Upk1a Dcaf17 Ccnb1ip1 Lhx8 mt-Tk Rnf138 Mtmr14 Cadm1 Zmym3 Arl4a Dmc1 Stx2 Sohlh1 Spag11a Wdr62 Rfwd3 Rnf168 Trim41 Cnot7 Cyp26b1 Sun1 Stra8
Armc3 Catsperd Tsga8 Ccdc42 Ubr2 Cpeb1 Oca2 Bcl6 Scml2 Rnf216 Nanos2 Ahr Tusc2 Pramel13 Bmp4 Pole4 Spast Golga3 Ap1g1 Uchl1 Sirt1 Fancm Dcun1d1 Apob Capza3
Tdrd6 Lmtk2 Psma8 Wdr48 Cdk4 Gba2 Cntd1 Zfp541 Cfap57 Ghr Terb2 Bmp8b Emc10 Cetn1 Dynlt2b Dnmt3c Dnah10 Esr1 Crem Ccdc146 Nphp4 Fbxo38 Cnbd2 Cdc14a Exosc10
Sgpl1 Knstrn Bmp15 Selenov Rad18 Wnt5a Hspa4 Cul4a Nutm1 Nupr1 Pold3 Ccnd2 Akap4 Ubb Polg Boll Pick1 Foxp3 Nr2c2 Adgrg2 Brdt Hoxa10 Ccdc183 Ikbkg Iqcg
Mycbpap Spata20 Ccdc157 Rhox13 Lhcgr Rara Hspa4l Txnrd3 Mybl1 Pfdn5 Fkbp4 Lrat Camk4 Cfap91 Gorasp2 Prdx4 Ccer1 Adrm1 Brd7 Cep128 Smarcad1 Dpep3 Lipe Siah1a Hmmr
Adad2 Eif2s3y Tasp1 Tdrkh Agtpbp1 Mlh3 Ttll1 Lhb Ccdc38 Tent5c Tubb4b Ccin Katnb1 Larp7 Npc1 Majin Piwil2 Osbp2 Kdm2b Styx Rest Cfap65 Hoatz Ube2j2 Arl2bp
Aspm Iqch Gsk3a Hadh Cib4 Tesmin Nkapl Zfp42 Patz1 Ccna1 Creb3l4 Thumpd1 Egr4 Actl7b Phyh Aff4 Nkd1 Trim37 Lgals3 Gnpat Tet1 Xpo4 Dnah2 Cfap44 Tdrd9
Acvr2a Mdc1 Pepd Nup210l Pfn3 Sohlh2 Ing2 Rnf212 1700052I22Rik Dmrtc2 Bscl2 Ip6k1 Rnf111 Axdnd1 Golga2 Cep70 Prr19 Etv5 Adgrg1 Ythdc2 Mlx Fshr Tulp2 Agpat1 Scaper
Bub1b Nme5 Map7 Pds5b Kdm3a Dzip1 Arhgdia Mex3b Hcn2 Amph Morc1 Tssk3 Agps Akap9 Mfsd14a Clpp Gpat2 Syce1 Adad1 Ybx2 Sox30 Rad51ap2 Mir202 Insl6 Spag16
Nsun2 Agpat3 Fhl5 Dnd1 Tmem232 Xkr8 Arrdc5 Scn8a Pld6 Meiob Tent5d Nxf2 Rbm5 Cdk2 Gk2 Rxfp2 Mcmdc2 Vps13b Acox1 Bcl2l1 Piwil4 Atm Slx4 Gamt Ccdc34
Mrnip Bsg Utp14b Ccne2 Dnaaf3 Fbxo43 Atat1 Bcorl1 Ica1l Hspbp1 Mlh1 Fancl Mcm9 Fads2 Gm38999 Rpl10l Zfp296 Spo11 Npepps Cfap58 Drc7 Cit Hmga1 Kpna6 Tarbp2
Dnah17 Hmga2 Cfap53 Qrich2 Bud31 Cxcr4 Cib1 Rabl2 Kl Sox3 Saysd1 Shoc1 Swsap1 Rimklb Far1 Akt1 Ccdc181 Styxl1 Cenpb Lmna Fanci Fance AU040320 Ar Dnaja1
Tmem138 Stk35 Arsa Fancf M1ap Apaf1 Qki Pin1 Terb1 Actrt3 Eif4g3 Psmc3ip Btbd18 Rpl39l Cfap70 Tmprss12 Mad2l2 Katnal1 Zglp1 Tex19.1 Kcng4 Kiss1r Kctd13 Pank2 Shcbp1l
Pum1 Safb Usp42 Ythdf2 Kcnj6 Tnf Nphp1 Gykl1 Baz1a Ctdnep1 Gmcl1 Eno4 Slc25a28 Atf7ip2 Ssh2 Fancc Dnhd1 Cep250 Bcl2l2 Ddx4 Mei1 Prss21 Piwil1 Lepr Rimbp3
Cfap54 Spag9 Tbc1d20 Zcwpw1 Mns1 Dynlt2a1 Vdr Fbxo7 Tbc1d21 Inpp5b Top6bl Csf1r Gnrhr Rbmxl2 Map2 H1f7 Cfap43 Lin28a Kif18a Nhlh2 Bcl2 Csf1 Tspyl5 Epb41l2 Spata6
Ces5a Brca2 Zc3hc1 Sycp2 Nobox Cyp19a1 Kit E2f6 Hsf5 Cep63 Adra1b Sbf1 Clcn2 Irs2 Cbx3 Ak7 Ybx3 Cdk5rap2 Slc12a2 Setx Exo1 Smad1 Sycp1 Poc1b Ddhd1
Hsf2bp Cpsf6 Elavl2 Tssk6 Brip1 Btrc Agbl5 Mov10l1 Nr0b1 Sgms1 Bub1 Smad5 Ranbp9 Ccdc178 Aurkb Alkbh1 Jund Rad51c Brca1 Morc2b Odf1 Septin12 Poc1a Gal3st1 Rspo1
Pramel1 Pafah1b2 Atr Taf4b Ct55 Dnmt3l Ppm1d Bend2 Zcchc8 Sec23ip Lztfl1 Phf13 Cabcoco1 Cks2 Abca1 Gt(ROSA)26Sor Rsph1 Redic1 Hoxa11 Nfe2l2 Ift56 Guf1 Spag4 Dlec1 Ube2w
Lrrc56 Sms Trip13 H3f4 Fkbp6 Mcph1 Rnf114 Tmem203 Fam170a Cfap61 Sycp2l Tppp2 Lancl1 Meig1 Elapor1 Rln1 Mfsd6l Gtsf1 Ggnbp2 Rnf17 Sppl2c Katnal2 Ankrd31 Sox8 Faap20
Zbtb16 Adamts2 Ndufa13 Armc2 Reep6 Chd5 Slc26a4 Lhx3 Prokr2 Lama2 Hormad1 Sycp3 Tex12 Gja1 Ttll9 Scmh1 Fyn Meioc Spag17 Drc1 Vps54 Fbxo24 Meikin Vrk1 Tdrd12
Vhl Hsp90aa1 Herc2 Ube2b Usp1 Tgfb2 Hormad2 Ewsr1 Ehd4 Taf7l Six5 Cldn11 Wnt4 Wfdc15a Hipk4 Pabpc1l Odf4 Rec8 Cby3 Adgb Hbs1l Egr1 Cyct Fsip2 Cep78
Nbn Asb17 Plp1 Prnd Figla Chtf18 Klhl10 Zfx Hsf2 Mgat2 Fanca Fbxo47 Rfx2 Bax Tslrn1 Kash5 Spink2 Rhbdf2 Pcna Ndrg3 Cry1 Cstf2t Hsd17b14 Pik3cb Faap100
Sgo2a Insl3 Adipor2 Sun3 Topaz1 Ccdc62 Rbm46 Ddias Spata16 Prdm1 Ror2 Tcfl5 4930447C04Rik Psap Henmt1 Mcm8 Fancd2 Cfap206 Cip2a Stag3 Meiosin Kitl 1700028K03Rik Bard1 Foxc1
Celf3 Msh4 Trp73 Cibar1 Eqtn Spocd1 Prdm9 Ddr2 Ppp1cc Ptp4a2 Sh2b1 Strbp Pias2 Rxrb Orai1 Zfp628 Tdrd1 Smc1b Tbpl1 Slc19a2 Hip1 Tex38 Cbfa2t2 Rec114 Mei4
Wfs1 Gmnc Spmap2 Map3k4 Kctd19 Peg3 Cmtm4 Tsn Tsc22d3 Pth2 Cfap157 Nr5a1 Zdhhc19 Rxfp1 Cd59b Ggt1 Spata22 Rapgef6 Cdkn2a Immp2l Galntl5 Exo5 Jam3 Spmip7 Cdkn2d
Gtf2a1 Odad3 Ovol1 Bmi1 Man2a2 Spata2 Itpa Tial1 Brme1 Msh5 Lrguk Nanos3 Mkrn2 Plk4 Ranbp1 Wt1 Fancb Ppp2r1b Cnih4 Galnt3 Cfap119 Spdya CK137956 Ube3a Agfg1
Spidr Alkbh5 Sox2 Brwd1 Tpst2 Spef2 Cep131 Oprm1 4930463O16Rik

Exact source: MP:0002209
